microRNA set: Fzd4
Species: Mus musculus
Database: miEAA, miRTarBase mature

microRNAs (3):
mmu-miR-184-3p, mmu-miR-19a-3p, mmu-miR-31-5p
